Organism: Homo sapiens
Source: Harmonizome dataset NURSA Protein-Protein Interactions
Set type: interacting protein
Association: protein-protein associations by co-occurrence of proteins in complexes recovered using IP-MS
Measurement: protein complex by immuno-precipitation followed by mass spectrometry

Genes (1):
- RMI1 (RecQ mediated genome instability 1)

Gene list: TOP3A
topoisomerase (DNA) III alpha. This gene encodes a DNA topoisomerase, an enzyme that controls and alters the topologic states of DNA during transcription. This enzyme catalyzes the transient breaking and rejoining of a single strand of DNA which allows the strands to pass through one another, thus reducing the number of supercoils and altering the topology of DNA. This enzyme forms a complex with BLM which functions in the regulation of recombination in somatic cells. [provided by RefSeq, Jul 2008] (NCBI Entrez Gene Database, 7156)
Link: http://www.ncbi.nlm.nih.gov/gene/7156
